# oxymatrine

Organism: Homo sapiens
Source: Harmonizome dataset CTD Gene-Chemical Interactions
Set type: chemical
Association: gene-chemical associations by manual literature curation
Measurement: association by literature curation

Genes (9):
- GPT (glutamic--pyruvic transaminase)
- IFNG (interferon gamma)
- IL10 (interleukin 10)
- IL2 (interleukin 2)
- KCNH2 (potassium voltage-gated channel subfamily H member 2)
- RELA (RELA proto-oncogene, NF-kB subunit)
- TGFB1 (transforming growth factor beta 1)
- TIMP1 (TIMP metallopeptidase inhibitor 1)
- TNF (tumor necrosis factor)

Link: http://ctdbase.org/detail.go?type=chem&acc=C037573
